# serine/threonine protein kinase complex

Organism: Sus scrofa
Source: Gene Ontology annotations
Aspect: cellular component
Evidence codes: IBA biological aspect of ancestor; IEA electronic annotation

A protein complex which is capable of protein serine/threonine kinase activity.

Genes annotated directly (2):
- STRADA (STE20 related adaptor alpha): part of, IBA; IEA
- STRADB (STE20 related adaptor beta): part of, IBA

Genes annotated directly: part of, IEA (9):
AMH TAB3 CAB39 TAB2 SMG1 RAF1 AMHR2 STK11 KRAS

Further genes annotated to more specific terms (106):
CDC7, CCNP, MED12, PHKA2, AKAP14, GTF2H2C, SNW1, SMCR8, CCNF, ERCC3, XRCC6, ACVR2B, PRKACA, PHKA1, PARD6A, LY6G5B, CCNQ, CDKN1A, MED13, CDK2, CCNA2, PRKACB, DBF4, PRKDC, ACVR2A,
TRIM40, ACVR1B, CCNG2, CCND3, ATG13, LOC106504268, TGFBR2, UVRAG, CDK7, GTF2H4, SESN2, CDK17, BCCIP, DAPK1, ERC1, CCNT1, CDK5R2, IKBKB, CKS2, CCNO, CDK5R1, CDK4, TBC1D5, PRKAR2A, RB1CC1,
IFIT5, CDK15, CCNL1, GTF2H5, CCND1, F1RJV0, PRKAR1B, A0A8W4FNH2, CHUK, GTF2H1, CKS1B, CDK1, CCNE2, CDK12, ZBTB7A, PHKG2, CDK3, CCNH, RB1, PRKAR2B, CCNB3, PRKAR1A, IKBKG, ACVR1C, CCNI,
A0A287B846, PRKCI, LOC110259300, PHKB, CDK13, CCNJL, CCNL2, MNAT1, CNPPD1, CCND2, CCNK, CDK18, CDKN2D, CDK16, A0A287ANG8, CCNA1, CCNE1, CDK6, A0A286ZHX0, ULK1, ATG101, DBF4B, XRCC5, CCNT2, CDK8,
PHKG1, CSNK2A1, CDK19, PARD3, GTF2H3, TGFBR1

Identifier: GO:1902554
Parent terms: is a protein kinase complex
Child terms with annotated genes: cyclin-dependent protein kinase holoenzyme complex (57); cAMP-dependent protein kinase complex (9); protein kinase CK2 complex (2); phosphorylase kinase complex (5); IkappaB kinase complex (6); protein kinase 5 complex (2); Dbf4-dependent protein kinase complex (4); carboxy-terminal domain protein kinase complex (16); activin receptor complex (6); transforming growth factor beta ligand-receptor complex (1); DNA-dependent protein kinase complex (5); PAR polarity complex (3); Atg1/ULK1 kinase complex (7); DAPK1-calmodulin complex (1)
